# Pyruvate Dehydrogenase E1-Beta Deficiency

Organism: Homo sapiens
Source: Rat Genome Database disease ontology annotations
Evidence codes: EXP inferred from experiment; IAGP association of genotype and phenotype

Genes annotated directly (1):
- PDHB (pyruvate dehydrogenase E1 subunit beta): EXP from CTD; IAGP from ClinVar; IAGP from OMIM; 8 more

Identifier: DOID:9004857
Synonyms: PDHBD; PDHB-RELATED CONDITION
Parent terms: is a pyruvate decarboxylase deficiency
